Organism: Staphylococcus aureus USA300
Source: iModulonDB, dataset staph_precise
Method: independent component analysis of an RNA expression compendium

Member genes:
- ahpF (USA300HOU_RS02015): alkyl hydroperoxide reductase subunit F [Post-translational modification, protein turnover, and chaperones]
- ahpC (USA300HOU_RS02020): alkyl hydroperoxide reductase subunit C [Post-translational modification, protein turnover, and chaperones]
- USA300HOU_RS04245: hypothetical protein
- ftnA (USA300HOU_RS10275): non-heme ferritin [Inorganic ion transport and metabolism]
- dpS (USA300HOU_RS11550): DNA starvation/stationary phase protection protein [Inorganic ion transport and metabolism]
- USA300HOU_RS13875: hypothetical protein

iModulon: component 27 iModulon
Function: Oxidative Stress Response
Category: Stress Response
Overlap with the known regulon: precision 67%, recall 24%
